# miR-186-5p

Organism: Homo sapiens
Source: TargetScan Human 7.2
Method: predicted from conserved seed matches in 3' UTRs; 8mer sites are usually the strongest, then 7mer-m8 and 7mer-A1

Predicted targets whose best site is 7mer-a1 (170):
ANTXR2, SHOC2, TMED4, DYNLL2, TMOD1, BLTP3B, VPS37A, KCMF1, DEK, CNTN4, PLXDC2, NAA40, MTF1, IGF1, XPOT, SESN3, ST13, MACC1, RBM38, MLLT3, TFAP2B, TTPA, ANKRD28, LETMD1, PIGV,
WTIP, CKAP4, NIPSNAP3B, CADM1, PTS, TIGD7, RAB4A, GTF2A2, PPP1R12B, OSBPL3, RBM7, C2orf69, CDKN1B, UBAC1, KCNB1, DDX42, SREK1, PSPC1, SYT7, SYT11, TNIK, CDC73, AGPAT5, MTDH, CEP41,
RILPL1, CMC1, ARMC8, JMY, POLH, SDC2, CGNL1, UBE2K, NHSL3, ARFGEF1, EIF5B, FOXK2, PPIP5K2, CCDC171, RNF216, JAG2, HMGN5, AFG3L2, PTCD1, CUL3, ARPC2, SCOC, SH3PXD2A, GINM1, LNPEP,
HNRNPC, INVS, MEX3A, MSRB3, KIF3A, TBC1D12, DHX9, NUP37, HCN1, NLE1, HIF1A, KMT5B, MIP, CTNS, DENND5B, CISD1, PCSK1, KLHL11, SPTSSA, KLHL23, MOB1A, SNX2, HNRNPUL2, CELF3, SRSF9,
USF2, ROCK1, MDGA1, PRPF40A, RSRC2, CDR2L, ARHGAP22, TNKS2, SKIC3, BAHD1, ATP1A2, LINC02898, ARK2N, TRIP4, FUT9, ANKRD12, KRR1, THRB, ACVR2B, BMPR2, DKK1, ATP2B4, TRAF7, ARMC10, KAZN,
SHANK2, ATXN7L3B, SMARCA5, CASP9, ADCY5, SRSF10, LARP4B, DDR2, RAD54L2, MAFG, KPNA6, IGSF10, MYPN, LRRC10B, ZNF281, ZDHHC23, IPO5, DMD, DTD2, GFPT1, TSPYL1, SLC22A23, ZNF831, AP001267.2, MAN1A2,
IFT74, PSD3, ATP5MF-PTCD1, FGF7, TMBIM6, VAPB, LIN7C, DYNLRB1, IRS1, PDP2, GID4, SSH1, UGGT1, TCF21, TTC13, SERINC3, UBE2W, ARMH4, HERPUD2, WNT4

Predicted targets whose best site is 7mer-m8 (455):
ABCC1 ABCC2 ABRAXAS2 AC022784.3 AC140061.12 ACAP2 ACTR3 ADGRG7 AFF1 AFG2A AFTPH AGFG1 AGO3 AGPS AKAP1 AKAP5 AKIRIN1 ALG11 ALG14 ANO6 AOPEP AP5M1 APTX ARHGAP42 ARIH2
ASAP3 ASB7 ATL1 ATP5MC3 ATP8A2 ATXN7 AZIN1 BACH1 BAZ2B BCL2L11 BLMH BNC2 BPTF BRINP2 BSND BTF3 BTRC BZW1 C21orf91 C4orf46 C6orf62 CA5B CAB39L CABS1 CACNG2
CALB1 CAMLG CASK CAST CAVIN4 CCDC144A CCDC30 CCDC80 CCNDBP1 CCNF CCZ1B CDC42 CDC42BPA CDC50B CDC5L CDK14 CELF1 CENPK CEP57 CHD9 CHERP CHMP4C CHST2 CHSY1 CHSY3
CHURC1 CILK1 CISD2 CLDN1 CLLU1 CLSTN2 CLVS2 CNKSR3 CNTNAP2 CPEB2 CREBBP CSNK2A1 CTDSPL2 CXXC5 CYB5R4 DARS1 DCLRE1C DCP1A DDX3X DDX52 DHODH DHX40 DIRAS2 DIXDC1 DLC1
DNAJB4 DNAJC8 DOCK3 DPP9 DSN1 DUS3L DUT EDA EED EFEMP1 EHF EIF1AX EIF2B2 EIF2S2 EIF4E EIF5 ELF1 ELK4 EMP2 ENSG00000241489 EP300 ERCC6L ERI1 ERI2 EXD1
EXT2 FAM120A FAM13A FAM161A FAM168A FAM216A FAM241A FAR1 FASTKD2 FBXO47 FBXO48 FECH FGF5 FHL5 FKBP14 FMC1-LUC7L2 FNDC3A FOXK1 FRMD4A FRMD4B FTO FZD3 GARRE1 GCC2 GCLM
GCNT4 GDF6 GFRA1 GIPC2 GJA3 GLP2R GNAZ GOSR1 GPR12 GPR65 GRIN2B GRIN3A GTF3C2 HAS2 HELZ HEMK1 HOOK1 HOXA10-HOXA9 HPSE HYCC2 ICMT IGSF11 IGSF3 IL2 IMPG2
ING2 JAG1 JPH3 KCNJ15 KCTD16 KDELR2 KDM7A KHDRBS3 KIAA0087 KIAA0408 KIAA1328 KIAA1614 KLB KLF12 KLHL24 KLHL31 KPNA1 KRT77 LAMP2 LDHAL6A LGALS8 LMAN1 LMBR1 LMO3 LOX
LRRTM3 LUC7L2 LVRN MAML2 MAPK1 MASTL MBD2 MBD5 MBLAC2 MCFD2 METTL21A MEX3B MFSD6 MIER1 MMAA MMAB MME MORC1 MORC2 MOSMO MOSPD1 MPP3 MTCL3 MTMR3 MTSS2
MXI1 MYT1 MYT1L NAA15 NARS1 NASP NBEAL1 NCBP2 NCBP3 NCOA4 NDN NDRG3 NDUFB9 NFAT5 NHLRC2 NKAP NKX2-1 NMT1 NOL4L NR4A2 NSD1 NSG2 NUCKS1 NUDCD2 NUP155
NUP35 NYAP2 OCIAD2 ODF2L OSER1 OTUD6A PALD1 PAN3 PANX1 PAQR3 PARG PARVA PAX5 PBX1 PCDH17 PCDHA1 PCDHA10 PCDHA11 PCDHA12 PCDHA13 PCDHA2 PCDHA3 PCDHA4 PCDHA5 PCDHA6
PCDHA7 PCDHA8 PCDHA9 PCDHAC1 PCDHAC2 PDCD10 PDCD6IP PDE4D PDGFC PDK3 PDS5A PEG10 PGGT1B PHC1 PHF21A PHIP PHLDA3 PIAS2 PIGF PIK3R3 PLEKHA3 PLPPR4 PMEPA1 POC1B-GALNT4 POFUT2
PP13439 PPP1R12A PPP1R15B PPTC7 PRKCA PSMD11 PSMD12 PSMD5 PSME3 PTAR1 PTEN PTGES3 PTH PTPN11 PUM2 PURB PXDC1 PYGO1 QTMAN RAB11A RAB21 RAB29 RAB41 RAD18 RAD23B
RBFOX1 RBFOX2 RBM26 RBMX2 RDH10 REL RFC1 RGPD4 RGPD6 RNF11 RNF125 RNF170 RNF181 RNF217 RORB RPA3 RPRD2 RPS15A RPS6KA3 RRAGD RSBN1L RSPH10B RSPH10B2 RSU1 SACK1B
SAMD4A SAMD8 SATB1 SBNO1 SCAF8 SCD SEC31B SEC61A1 SEC63 SENP7 SERAC1 SETD9 SGMS2 SGPP2 SHPRH SLC23A2 SLC26A4 SLC35A3 SLC5A12 SLF2 SMAD2 SMAD6 SMC3 SMIM12 SMIM8
SMLR1 SMNDC1 SMPD3 SMURF2 SNAP25 SNX18 SNX27 SP3 SPPL2A SPRYD7 SPSB1 SPTLC2 SRI SRPK1 SSBP3 STAG2 STOX2 STRN SULT1C2 SUMO2 SYAP1 SYT10 SYTL3 TBCEL TENM1
TERF2 TFAP2A TGFBR2 TLN2-AS2 TLR3 TMCO1 TMED2 TMED7 TMED8 TMEM132B TMEM151B TMEM167A TMEM218 TMEM236 TMEM35A TOMM6 TOP2B TRIM67 TRPM7 TTBK2 TULP4 TXNIP UBQLN2 UBXN7 UHMK1
UNC45B UPF1 VCF1 VGLL3 VPS26B VPS53 VSIG10 VXN WIPF2 WIPI2 WWC3 XRCC5 ZBTB10 ZBTB21 ZBTB39 ZBTB8B ZC3H11A ZC3H18 ZC3H6 ZCCHC14 ZCCHC4 ZDBF2 ZFAND3 ZFP36L1 ZFP36L2
ZNF385A ZNF592 ZNF652 ZNF70 ZZZ3

Predicted targets whose best site is 8mer (328):
ABI2, AC114546.1, ACSBG1, ACSM2A, ACSM2B, AHSA2P, AIDA, AK3, AKT3, ANK3, ANO2, APBB2, ARAP2, ARCN1, ARHGAP26, ARHGAP5, ARIH1, ASXL3, ATAD2, ATG7, ATP6V0E1, ATP6V1C2, ATP9A, B3GAT2, BBIP1,
BCAR3, BCAT1, BCL11B, BDH2, BET1, BICD2, BMP2K, BMP5, BMPR1A, BRWD3, BTBD3, BTD, C1QTNF3, CA1, CADM2, CADPS, CCDC186, CCND2, CCNT2, CDK5R1, CDK6, CDKN2AIP, CHIC1, CHRM3, CLK4,
CLPX, CNOT7, CNTN5, CNTNAP1, COBLL1, COL6A6, CPD, CPEB3, CRAMP1, CREB3L2, CREBRF, CREG2, CXCL13, CYCS, CYLD, DAZAP2, DCAF10, DGKH, DNAJC27, DSPP, DSTN, DUSP13B, DUSP7, EAF1, EIF2D,
EIF3A, EIF4E3, ELAPOR2, ELOVL6, ELP2, ENPEP, EPC1, EPC2, EPN2, FAM114A2, FAM117B, FAM124B, FAM193B, FAM204A, FAM229B, FGF2, FHIP2A, FICD, FIGN, FNDC3B, FOXD1, FOXN2, FUT8, FXR1, G2E3,
GABRA4, GK5, GLIPR1, GLRX2, GMFB, GNAI1, GPATCH2L, GPCPD1, GPR183, GPR37, GPR85, GRIA2, GYPA, HMGB1, HNMT, HNRNPA0, HNRNPR, HNRNPU, HOOK3, HOXB2, HUNK, HYCC1, IGF1R, INO80D, INSM1,
INTS2, IRF8, IRX2, ITGA6, JCAD, KBTBD7, KCNK13, KLF7, KMT5A, KNDC1, LAMP1, LAMTOR5, LCOR, LHFPL2, LHX4, LIN7A, LINC03047, LPGAT1, LRATD1, LRP12, LYSET, MAP2, MAP3K2, MAP4K3, MAP7,
MAPK1IP1L, MAPK6, MAPKAPK5, MCTP1, MDFIC, MEIOC, METTL24, MFAP3L, MIB1, MITF, MON2, MPLKIP, MRPS10, MTMR6, MXD1, NAA35, NADK2, NCKAP5, NDFIP2, NECAB1, NEDD4, NEGR1, NIT2, NOG, NPR3,
NR5A2, NRG2, NRL, NUS1, NXPH1, OCLN, ONECUT2, OSBPL8, OTUD4, OTULINL, OXSR1, PABPC1, PAK3, PAK5, PAK6-AS1, PAPPA2, PARD3B, PDCD4, PDE10A, PDE12, PDE3A, PDE3B, PDGFA, PDS5B, PEG3,
PGM3, PID1, PIK3CA, PKNOX1, PLEK, PP12613, PPM1B, PPP1CC, PRDX6, PRKAA2, PSPH, PTCHD1, QKI, RAB11B, RAB2A, RAB3IP, RAB6A, RAPGEF4, RB1CC1, RELCH, RGS22, RHBDF2, RIMOC1, RIMS2, RIOK3,
RORC, RP11-422N16.3, RPS6KB1, RUNX1T1, S100PBP, SALL1, SAMD12, SCN2A, SCN9A, SEC62, SEM1, SENP6, SEPTIN7, SESTD1, SH3RF1, SIPA1L3, SKP1, SLAMF6, SLC10A6, SLC16A10, SLC16A9, SLC17A8, SLC22A15, SLC30A7, SLC30A8,
SLC35D1, SLC39A14, SLC9B2, SLITRK4, SMIM15, SNAPC3, SNRNP48, SNX30, SORT1, SOX11, SP4, SPAST, SPRYD3, SRGAP2, SRPK2, STK17B, STON2, SUCLA2, SUZ12, SYCP1, SYT6, TDRD15, TEAD1, TENT4B, TERF1,
TFDP2, THEMIS, TICAM2, TIPARP, TLN1, TMED7-TICAM2, TMEM168, TMEM170B, TMEM183A, TMEM184A, TMEM184C, TMEM242, TMEM30CP, TMF1, TMTC1, TOB1, TPR, TPRG1, TRAPPC8, TRHDE, TRPC1, TSC22D2, TUT4, UBE2B, UBE2Q2,
UBE2R2, UBR2, UBR3, USP37, VEZT, WAC, WDR44, WNK3, WNT7A, XIAP, YAF2, YIPF6, YY1, ZBTB20, ZBTB34, ZBTB7A, ZBTB8A, ZCCHC24, ZDHHC13, ZFYVE16, ZIC5, ZKSCAN3, ZNF449, ZNF608, ZNF644,
ZNF706, ZNF710, ZNF81
